Organism: Mus musculus
Source: miEAA, miRPathDB GO Biological process mature

microRNAs (2):
mmu-miR-142a-5p, mmu-miR-186-5p

microRNA set: regulation of GTP binding
